Organism: Canis lupus familiaris
Source: Gene Ontology annotations
Aspect: biological process
Evidence codes: IEA electronic annotation

Genes annotated directly (1):
- PYCARD (PYD and CARD domain containing): involved in, IEA

GO term: positive regulation of antigen processing and presentation of peptide antigen via MHC class II
Any process that activates or increases the frequency, rate, or extent of antigen processing and presentation of peptide antigen via MHC class II.
Identifier: GO:0002588
Synonyms: positive regulation of peptide antigen processing and presentation via MHC class II; up regulation of antigen processing and presentation of peptide antigen via MHC class II; up-regulation of antigen processing and presentation of peptide antigen via MHC class II; upregulation of antigen processing and presentation of peptide antigen via MHC class II
Parent terms: is a positive regulation of antigen processing and presentation of peptide or polysaccharide antigen via MHC class II; is a positive regulation of antigen processing and presentation of peptide antigen; is a regulation of antigen processing and presentation of peptide antigen via MHC class II
Regulates: positively regulates antigen processing and presentation of peptide antigen via MHC class II
